# GGUUGCC

Organism: Mus musculus
Source: miEAA, miRBase Seed family mature

microRNAs (2):
mmu-miR-453, mmu-miR-496a-5p
